Transcription factor: SAFB (scaffold attachment factor B)
Species: Homo sapiens
Database: ChEA3 tissue library, all tissues
Content: genes co-expressed with the factor in samples of this tissue

Co-expressed genes (300):
HNRNPM, ILF3, CCAR2, UBTF, LMNB1, POLR2A, TAF15, KHSRP, NUCLEOLIN, U2AF2, HNRNPU, PTBP1, HNRNPUL1, YBX1, HNRNPA2B1, LMNB2, CHERP, FUS, INCENP, NONO, PRRC2A, EIF3A, SRRT, HNRNPL, EIF4H,
ACIN1, SSRP1, CNOT3, LSM14A, HMGN1, PES1, HNRNPD, SERBP1, UPF1, SART1, ATXN2L, SUPT6H, FUBP3, PRPF8, HNRNPH3, HIRA, EIF4G1, SF1, XAB2, HNRNPA3, SRRM2, CARM1, TRIM28, KDM5C, SUPT5H,
HNRNPK, RNF40, PBX2, POM121, SFPQ, EIF3B, SRCAP, PPM1G, PFKL, HNRNPUL2-BSCL2, SRSF1, SNRNP200, PABPC1, DHX38, AC005943.2, PARP1, HCFC1, EEF2, DBN1, PRPF19, GATAD2A, CTB-50L17.10, RAVER1, KIFC1, PHRF1,
MDC1, DCAF15, RCC2, MTA1, STRN4, WDR5, PRKCSH, PPP5C, VCP, GLYR1, DHX37, TCF3, SMPD4, SMG5, NDOR1, RAB35, SF3A2, ANAPC2, GTF3C1, TMEFF1, VARS1, MYBBP1A, SF3A1, TAOK2, DAZAP1,
SGTA, PSMD3, SREBF2, SETD1A, SNRNP70, CPSF7, CLASRP, LONP1, CDC37, AKAP8L, CHD4, FBXL19, REXO1, PRPF6, SCAF1, ATAD3A, FAM168B, GANAB, NOC2L, UBA1, TACC3, POLRMT, STIP1, POLD1, HK1,
SMARCB1, NSUN2, PPP6R1, PRRC2B, MTA2, GCN1, GTF2I, CMTR1, DDX54, SMARCD1, ZBTB12, UBAP2L, DDX23, SEPTIN9, HDGF, BAG6, USP19, SYMPK, NOP9, EIF3C, TRAP1, SMARCC2, PKM, DIDO1, CAPRIN1,
HNRNPUL2, HNRNPA1, USP5, DDX42, RP11-343C2.11, CLUH, HNRNPA3P6, ATXN7L3, NOP14, ZNF777, EWSR1, PPP1R9B, TARDBP, INTS1, PRR12, NACC1, CHD3, TRRAP, NUP210, MCM2, NEURL4, CAD, CIZ1, ANP32A, DOT1L,
GTF2H4, DDX39B, PABPC4, AP2B1, HNRNPAB, DNM2, SDF4, SBF1, CALR, LIG1, APP, KPNB1, CSNK1G2, SAFB2, RALY, GNL1, BSG, ANKRD52, ERF, ATP13A1, MINK1, MAZ, PTPN11, HUWE1, SMC1A,
SZRD1, AARS1, TMEM259, WDR6, PRMT1, PELP1, VAV2, CNOT1, MCM4, NCAPD2, RBM14, PTMS, CPSF1, EIF5A, RBM12, GAK, CABIN1, PRCC, SCAF4, LENG8, RBM10, KLF16, SNRPA, THOP1, MCM3AP,
KDM3B, RER1, NUDC, SF3B4, SEC61A1, DDB1, PTPRS, HTATSF1, CLPTM1, NELFB, ABL1, RTEL1, SENP3, DIAPH1, CSK, CDK16, G3BP2, CIC, RANGAP1, FSCN1, TTYH3, DNAJC11, NFE2L1, TELO2, ACTR2,
GNB1, CCT7, AFG3L2, DGCR2, NAP1L4, MOGS, SMARCA4, ZNF865, LDB1, SMG7, HNRNPC, FKBP4, DHX9, DCTN1, SNAPC4, MAF1, HYOU1, MAML1, AXIN1, ZC3H7B, SMARCC1, BRD2, PLCG1, CHTF8, LAS1L,
HDAC1, TKT, LRRC59, AP3D1, ISY1-RAB43, PKN1, INO80E, NUMA1, POM121C, LARP1, HNRNPF, PDIA3, SKI, KMT2B, TCF20, RUSF1, POLE, NUP205, LEMD2, OGFR, HNRNPR, KLC2, UBQLN1, MYO9B, CEP250
